molybdopterin adenylyltransferase complex
Caenorhabditis elegans, Gene Ontology annotations

A heterotetrameric protein complex which adenylates two molecules of the sulfur carrier subunit of the molybdopterin cofactor synthase using ATP as part of molybdopterin cofactor (Moco) biosynthesis. In E. coli the subunits are MoeB and MoaD; in human the subunits are MOCS3 and MOCS2A. Moco biosynthesis and its constituent molecules are evolutionarily conserved.

Identifier: GO:1990133
Synonyms: molybdopterin cofactor (Moco) biosynthesis adenylyltransferase complex; MPT adenylyltransferase complex
Parent terms: is a adenylyltransferase complex; part of cytosol
Aspect: cellular component
Evidence codes: IBA biological aspect of ancestor

Genes annotated directly (1):
- moc-6 (Molybdopterin synthase sulfur carrier subunit): part of, IBA
